Disease: renal cell carcinoma
Species: Drosophila melanogaster
Database: Alliance of Genome Resources disease annotations
Description: A renal carcinoma that has material basis in the lining of the proximal convoluted renal tubule of the kidney.
Identifier: DOID:4450
Synonyms: adenocarcinoma of kidney; chromophil renal cell carcinoma; Grawitz tumor; hypernephroid carcinoma; hypernephroid carcinomas; hypernephroma
Parent terms: is a adenocarcinoma; is a renal carcinoma
Child terms with annotated genes: hereditary renal cell carcinoma (1); papillary renal cell carcinoma (2); clear cell renal cell carcinoma (27)
Evidence codes: IEA electronic annotation

Associated genes (114):
- Akt (Akt kinase): marker via orthology, IEA based on AKT1 (Hsa) | implicated via orthology, IEA based on AKT3 (Hsa)
- alpha-Cat (alpha Catenin): marker via orthology, IEA based on CTNNA1 (Hsa)
- Amacr (Alpha-methylacyl-CoA racemase): marker via orthology, IEA based on AMACR (Hsa)
- Apc (APC-like): implicated via orthology, IEA based on APC (Hsa)
- Apc2 (Adenomatous polyposis coli 2): implicated via orthology, IEA based on APC (Hsa)
- arm (armadillo): marker via orthology, IEA based on CTNNB1 (Hsa) | implicated via orthology, IEA based on JUP (Hsa)
- ATPsynC (ATP synthase, subunit C): implicated via orthology, IEA based on ATP5MC2 (Hsa)
- aurA (aurora A): marker via orthology, IEA based on AURKA (Hsa)
- awd (abnormal wing discs): marker via orthology, IEA based on NME1 (Hsa)
- BHD (Birt-Hogg-Dube): implicated via orthology, IEA based on FLCN (Hsa), Flcn (Rno)
- Bsg (Basigin): marker via orthology, IEA based on BSG (Hsa)
- btl (breathless): marker via orthology, IEA based on FGFR1 (Hsa)
- CAH7 (Carbonic anhydrase 7): implicated via orthology, IEA based on CA9 (Hsa) | marker via orthology, IEA based on CA9 (Hsa)
- CAH9 (Carbonic anhydrase 9): marker via orthology, IEA based on CA9 (Hsa) | implicated via orthology, IEA based on CA9 (Hsa)
- Cdc14 (Cell division cycle 14): marker via orthology, IEA based on CDC14B (Hsa)
- Cdk2 (Cyclin-dependent kinase 2): implicated via orthology, IEA based on CDK2 (Hsa)
- Cdk4 (Cyclin-dependent kinase 4): marker via orthology, IEA based on CDK4 (Hsa)
- CG10086 (uncharacterized protein): implicated via orthology, IEA based on Txnip (Rno)
- CG10226 (uncharacterized protein): implicated via orthology, IEA based on ABCB1 (Hsa) | marker via orthology, IEA based on ABCB1 (Hsa)
- CG1105 (uncharacterized protein): implicated via orthology, IEA based on Txnip (Rno)
- CG13398 (uncharacterized protein): marker via orthology, IEA based on FRS2 (Hsa)
- CG18745 (uncharacterized protein): implicated via orthology, IEA based on Txnip (Rno)
- CG18746 (uncharacterized protein): implicated via orthology, IEA based on Txnip (Rno)
- CG18747 (uncharacterized protein): implicated via orthology, IEA based on Txnip (Rno)
- CG18748 (uncharacterized protein): implicated via orthology, IEA based on Txnip (Rno)
- CG2641 (uncharacterized protein): implicated via orthology, IEA based on Txnip (Rno)
- CG2993 (uncharacterized protein): implicated via orthology, IEA based on Txnip (Rno)
- CG31704 (uncharacterized protein): marker via orthology, IEA based on SPINK1 (Hsa)
- CG31954 (uncharacterized protein): marker via orthology, IEA based on KLK6 (Hsa)
- CG41520 (uncharacterized protein): marker via orthology, IEA based on ANGPT1 (Hsa)
- CG4467 (uncharacterized protein): marker via orthology, IEA based on LNPEP (Hsa)
- CG7560 (uncharacterized protein): implicated via orthology, IEA based on MTHFR (Hsa)
- CG8299 (uncharacterized protein): marker via orthology, IEA based on KLK6 (Hsa)
- CG9095 (uncharacterized protein): marker via orthology, IEA based on CD46 (Hsa)
- CycB (Cyclin B): marker via orthology, IEA based on CCNB1 (Hsa)
- CycD (Cyclin D): marker via orthology, IEA based on CCND3 (Hsa) | implicated via orthology, IEA based on CCND1 (Hsa)
- CycE (Cyclin E): marker via orthology, IEA based on CCNE1 (Hsa)
- dap (dacapo): marker via orthology, IEA based on CDKN1B (Hsa)
- Dcp-1 (Death caspase-1): marker via orthology, IEA based on CASP3 (Hsa)
- Decay (Death executioner caspase related to Apopain/Yama): marker via orthology, IEA based on CASP3 (Hsa)
- Delta (delta): marker via orthology, IEA based on DLL4 (Hsa)
- Det (Deterin): marker via orthology, IEA based on BIRC5 (Hsa)
- Diap1 (Death-associated inhibitor of apoptosis 1): marker via orthology, IEA based on BIRC2 (Hsa), XIAP (Hsa); IEA based on BIRC3 (Hsa)
- Diap2 (Death-associated inhibitor of apoptosis 2): marker via orthology, IEA based on BIRC3 (Hsa); IEA based on BIRC2 (Hsa), XIAP (Hsa)
- Dif (Dorsal-related immunity factor): marker via orthology, IEA based on RELA (Hsa)
- dl (dorsal): marker via orthology, IEA based on RELA (Hsa)
- dpp (decapentaplegic): marker via orthology, IEA based on BMP4 (Hsa)
- Drice (Death related ICE-like caspase): marker via orthology, IEA based on CASP3 (Hsa)
- Dsor1 (Downstream of raf1): implicated via orthology, IEA based on MAP2K1 (Hsa)
- eag (ether a go-go): marker via orthology, IEA based on KCNH1 (Hsa)
- Egfr (Epidermal growth factor receptor): marker via orthology, IEA based on EGFR (Hsa), ERBB2 (Hsa), ERBB4 (Hsa) | implicated via orthology, IEA based on ERBB2 (Hsa)
- gbb (glass bottom boat): marker via orthology, IEA based on BMP7 (Hsa); IEA based on BMP6 (Hsa)
- gig (gigas): implicated via orthology, IEA based on Tsc2 (Rno)
- GstT1 (Glutathione S transferase T1): implicated via orthology, IEA based on GSTT1 (Hsa)
- GstT2 (Glutathione S transferase T2): implicated via orthology, IEA based on GSTT1 (Hsa)
- GstT3 (Glutathione S transferase T3): implicated via orthology, IEA based on GSTT1 (Hsa)
- GstT4 (Glutathione S transferase T4): implicated via orthology, IEA based on GSTT1 (Hsa)
- Hph (HIF prolyl hydroxylase): implicated via orthology, IEA based on EGLN1 (Hsa), EGLN2 (Hsa), EGLN3 (Hsa)
- htl (heartless): marker via orthology, IEA based on FGFR1 (Hsa)
- InR (Insulin-like receptor): marker via orthology, IEA based on INSR (Hsa), Igf1r (Rno)
- Jra (Jun-related antigen): marker via orthology, IEA based on JUN (Hsa)
- Kank (kank): marker via orthology, IEA based on KANK1 (Hsa)
- Kdm4A (Lysine demethylase 4A): implicated via orthology, IEA based on KDM4C (Hsa)
- Kdm4B (Lysine demethylase 4B): implicated via orthology, IEA based on KDM4C (Hsa)
- Manf (Mesencephalic astrocyte-derived neurotrophic factor): implicated via orthology, IEA based on MANF (Hsa)
- Mdr49 (Multi drug resistance 49): marker via orthology, IEA based on ABCB1 (Hsa) | implicated via orthology, IEA based on ABCB1 (Hsa)
- Mdr50 (Multi drug resistance 50): implicated via orthology, IEA based on ABCB1 (Hsa) | marker via orthology, IEA based on ABCB1 (Hsa)
- Mdr65 (Multi drug resistance 65): implicated via orthology, IEA based on ABCB1 (Hsa) | marker via orthology, IEA based on ABCB1 (Hsa)
- Med (Medea): marker via orthology, IEA based on SMAD4 (Hsa)
- Mer (Merlin): implicated via orthology, IEA based on Nf2 (Mmu)
- Mitf (mitf): implicated via orthology, IEA based on TFE3 (Hsa)
- Mlh1 (Mlh1): marker via orthology, IEA based on MLH1 (Hsa)
- mor (moira): marker via orthology, IEA based on SMARCC1 (Hsa)
- mTor (mechanistic Target of rapamycin): marker via orthology, IEA based on MTOR (Hsa)
- Muc11A (Mucin 11A): marker via orthology, IEA based on MUC1 (Hsa)
- Muc12Ea (Mucin 12Ea): marker via orthology, IEA based on MUC1 (Hsa)
- Myc (Myc): marker via orthology, IEA based on MYC (Hsa), Myc (Rno)
- Np (Notopleural): marker via orthology, IEA based on ST14 (Hsa)
- Ogg1 (8-oxoguanine DNA glycosylase): marker via orthology, IEA based on Ogg1 (Rno) | implicated via orthology, IEA based on OGG1 (Hsa)
- p53 (p53): marker via orthology, IEA based on TP53 (Hsa) | implicated via orthology, IEA based on TP73 (Hsa)
- Pak (p21-activated kinase): marker via orthology, IEA based on PAK1 (Hsa)
- PCNA (Proliferating cell nuclear antigen): marker via orthology, IEA based on PCNA (Hsa)
- PCNA2 (Proliferating cell nuclear antigen 2): marker via orthology, IEA based on PCNA (Hsa)
- Pfas (Phosphoribosylformylglycinamidine synthase): marker via orthology, IEA based on PFAS (Hsa)
- Pi3K21B (Pi3K21B): marker via orthology, IEA based on PIK3R1 (Hsa)
- Pld (Phospholipase D): marker via orthology, IEA based on PLD2 (Hsa)
- polybromo (polybromo): implicated via orthology, IEA based on PBRM1 (Hsa)
- Prat (Phosphoribosylamidotransferase): marker via orthology, IEA based on Ppat (Rno)
- Prat2 (Phosphoribosylamidotransferase 2): marker via orthology, IEA based on Ppat (Rno)
- Prosbeta1 (Proteasome beta1 subunit): implicated via orthology, IEA based on PSMB9 (Hsa)
- Pten (Phosphatase and tensin homolog): marker via orthology, IEA based on PTEN (Hsa); IEA based on PTEN (Hsa), Pten (Rno)
- Pvr (PDGF- and VEGF-receptor related): implicated via orthology, IEA based on CSF1R (Hsa), KIT (Hsa), PDGFRB (Hsa) | marker via orthology, IEA based on CSF1R (Hsa), FLT1 (Hsa), KIT (Hsa), PDGFRB (Hsa); IEA based on PDGFRA (Hsa)
- r (rudimentary): marker via orthology, IEA based on Cad (Rno)
- Ras85D (Ras oncogene at 85D): marker via orthology, IEA based on KRAS (Hsa)
- Rbf2 (Retinoblastoma-family protein 2): marker via orthology, IEA based on RB1 (Hsa)
- rl (rolled): implicated via orthology, IEA based on MAPK1 (Hsa)
- Sb (Stubble): marker via orthology, IEA based on ST14 (Hsa)
- scw (screw): marker via orthology, IEA based on BMP7 (Hsa)
- shf (shifted): implicated via orthology, IEA based on WIF1 (Hsa)
- sima (similar): marker via orthology, IEA based on Epas1 (Rno); IEA based on HIF1A (Hsa)
- Skp2 (S-phase kinase-associated protein 2): marker via orthology, IEA based on SKP2 (Hsa)
- Smox (Smad on X): marker via orthology, IEA based on SMAD2 (Hsa)
- SPARC (Secreted protein, acidic, cysteine-rich): marker via orthology, IEA based on SPARC (Hsa)
- spel1 (spellchecker1): marker via orthology, IEA based on MSH2 (Hsa)
- spo (spook): marker via orthology, IEA based on CYP1A1 (Hsa), Cyp1a1 (Rno) | implicated via orthology, IEA based on CYP1A1 (Hsa)
- spok (spookier): implicated via orthology, IEA based on CYP1A1 (Hsa) | marker via orthology, IEA based on CYP1A1 (Hsa), Cyp1a1 (Rno)
- tgo (tango): implicated via orthology, IEA based on ARNT (Hsa)
- Timp (Tissue inhibitor of metalloproteases): marker via orthology, IEA based on TIMP2 (Hsa), TIMP3 (Hsa), TIMP4 (Hsa); IEA based on TIMP1 (Hsa), TIMP2 (Hsa)
- Trc8 (TRC8 ring finger protein): implicated via orthology, IEA based on RNF139 (Hsa)
- Try29F (Trypsin 29F): marker via orthology, IEA based on KLK6 (Hsa)
- Tsf2 (Transferrin 2): implicated via orthology, IEA based on LTF (Hsa)
- Utx (Utx histone demethylase): marker via orthology, IEA based on KDM6A (Hsa), KDM6B (Hsa)
- Vhl (von Hippel-Lindau): implicated via orthology, IEA based on VHL (Hsa)
- XRCC1 (XRCC1): implicated via orthology, IEA based on XRCC1 (Hsa)

Further genes annotated to more specific terms (21):
- Snr1 (Snf5-related 1)
- x16 (x16 splicing factor)
- mbt (mushroom bodies tiny)
- GATAd (GATAd)
- nej (nejire)
- ATPsynB (ATP synthase, subunit B)
- Ddr (Discoidin domain receptor)
- SF2 (Splicing factor 2)
- Pvf1 (PDGF- and VEGF-related factor 1)
- B52 (B52)
- mei-P26 (meiotic P26)
- CG17249 (uncharacterized protein)
- CG1894 (uncharacterized protein)
- smal (smoke alarm)
- grn (grain)
- IscU (Iron-sulfur cluster assembly enzyme)
- srp (serpent)
- SC35 (SR family splicing factor SC35)
- Set2 (SET domain containing 2)
- mof (males absent on the first)
- ATPsynO (ATP synthase, oligomycin sensitivity conferring protein)
